GO term: meiotic spindle organization
Species: Caenorhabditis elegans
Database: Gene Ontology annotations
Description: A process that is carried out at the cellular level which results in the assembly, arrangement of constituent parts, or disassembly of the microtubule spindle during a meiotic cell cycle.
Identifier: GO:0000212
Synonyms: meiotic spindle organisation; spindle organization during meiosis
Parent terms: is a spindle organization; is a meiotic cell cycle process
Child terms with annotated genes: meiotic spindle disassembly (3); meiotic spindle elongation (1); meiotic spindle assembly (2)
Aspect: biological process
Evidence codes: IBA biological aspect of ancestor; IGI genetic interaction; IMP mutant phenotype

Genes annotated directly (12):
- aspm-1 (Calponin-homology (CH) domain-containing protein): involved in, IMP PMID:19219036
- hcp-2 (HoloCentric chromosome binding Protein): involved in, IMP (occurs in oocyte) PMID:20729837
- hcp-1 (HoloCentric chromosome binding Protein): involved in, IMP (occurs in oocyte) PMID:20729837
- cdc-25.1 (M-phase inducer phosphatase cdc-25.1): involved in, IMP PMID:9918692
- mei-2 (Meiotic spindle formation protein 2): involved in, IMP PMID:10809666
- tbg-1 (Tubulin gamma chain): involved in, IBA
- tbb-2 (Tubulin beta-2 chain): involved in, IGI with tbb-1 PMID:12937270
- knl-1 (Outer kinetochore KNL1 complex subunit knl-1): involved in, IMP (occurs in oocyte) PMID:20729837
- zyg-9 (Zygote defective protein 9): involved in, IMP PMID:9606208
- cls-2 (Protein CLASP-2;TOG domain-containing protein): involved in, IMP (occurs in oocyte) PMID:20729837
- mei-1 (Meiotic spindle formation protein mei-1): involved in, IMP PMID:8027178; IBA
- bub-1 (Mitotic checkpoint serine/threonine-protein kinase bub-1): involved in, IMP (occurs in oocyte) PMID:20729837

Further genes annotated to more specific terms (4):
- klp-7 (Kinesin-like protein)
- let-92 (Serine/threonine-protein phosphatase 2A catalytic subunit)
- klp-18 (Kinesin motor domain-containing protein)
- cul-2 (Cullin-2)
